Gene list: Stimuli-sensing channels
Species: Homo sapiens
Database: Harmonizome dataset Reactome Pathways 2024
Link: https://reactome.org/PathwayBrowser/#/R-HSA-2672351
Set type: pathway
Association: protein-pathway associations from curated pathways
Measurement: association by literature curation

Genes (106):
- BEST3 (bestrophin 3)
- TTYH3 (tweety family member 3)
- TPCN2 (two pore segment channel 2)
- TRPM2 (transient receptor potential cation channel subfamily M member 2)
- TPCN1 (two pore segment channel 1)
- CLCN2 (chloride voltage-gated channel 2)
- TRPM1 (transient receptor potential cation channel subfamily M member 1)
- TRPA1 (transient receptor potential cation channel subfamily A member 1)
- CLCA1 (chloride channel accessory 1)
- WNK3 (WNK lysine deficient protein kinase 3)
- TTYH1 (tweety family member 1)
- ANO7 (anoctamin 7)
- SCNN1A (sodium channel epithelial 1 subunit alpha)
- SCNN1D (sodium channel epithelial 1 subunit delta)
- SCNN1G (sodium channel epithelial 1 subunit gamma)
- SGK1 (serum/glucocorticoid regulated kinase 1)
- TRPC4 (transient receptor potential cation channel subfamily C member 4)
- TRPC7 (transient receptor potential cation channel subfamily C member 7)
- TRPC3 (transient receptor potential cation channel subfamily C member 3)
- ANO1 (anoctamin 1)
- MCOLN3 (mucolipin TRP cation channel 3)
- SLC9C1 (solute carrier family 9 member C1)
- RYR2 (ryanodine receptor 2)
- RAF1 (Raf-1 proto-oncogene, serine/threonine kinase)
- ANO5 (anoctamin 5)
- RIPK3 (receptor interacting serine/threonine kinase 3)
- UBC (ubiquitin C)
- UBB (ubiquitin B)
- SLC17A3 (solute carrier family 17 member 3)
- RYR1 (ryanodine receptor 1)
- TRPV5 (transient receptor potential cation channel subfamily V member 5)
- STOML3 (stomatin like 3)
- NALCN (sodium leak channel, non-selective)
- ANO4 (anoctamin 4)
- MCOLN1 (mucolipin TRP cation channel 1)
- BEST4 (bestrophin 4)
- ANO8 (anoctamin 8)
- FKBP1B (FKBP prolyl isomerase 1B)
- WNK1 (WNK lysine deficient protein kinase 1)
- ANO10 (anoctamin 10)
- BSND (barttin CLCNK type accessory subunit beta)
- ANO2 (anoctamin 2)
- TRPM8 (transient receptor potential cation channel subfamily M member 8)
- NEDD4L (NEDD4 like E3 ubiquitin protein ligase)
- MCOLN2 (mucolipin TRP cation channel 2)
- TSC22D3 (TSC22 domain family member 3)
- CLCA2 (chloride channel accessory 2)
- CLCN6 (Cl-/H+ antiporter 6)
- TRPV4 (transient receptor potential cation channel subfamily V member 4)
- CLCN4 (Cl-/H+ antiporter 4)
- TRPV6 (transient receptor potential cation channel subfamily V member 6)
- CLCN3 (Cl-/H+ antiporter 3)
- CLCNKA (chloride voltage-gated channel Ka)
- ANO6 (anoctamin 6)
- TRPM5 (transient receptor potential cation channel subfamily M member 5)
- TRPC1 (transient receptor potential cation channel subfamily C member 1)
- UBA52 (ubiquitin A-52 residue ribosomal protein fusion product 1)
- BEST1 (bestrophin 1)
- TRDN (triadin)
- SRI (sorcin)
- SLC9B2 (solute carrier family 9 member B2)
- SLC9C2 (solute carrier family 9 member C2 (putative))
- CLCN1 (chloride voltage-gated channel 1)
- CLCA4 (chloride channel accessory 4)
- RYR3 (ryanodine receptor 3)
- CLCN5 (Cl-/H+ antiporter 5)
- TRPM6 (transient receptor potential cation channel subfamily M member 6)
- CASQ1 (calsequestrin 1)
- ASIC4 (acid sensing ion channel subunit family member 4)
- TRPC6 (transient receptor potential cation channel subfamily C member 6)
- CLIC2 (CLIC family member 2)
- MLKL (mixed lineage kinase domain like pseudokinase)
- CALM1 (calmodulin 1)
- ANO3 (anoctamin 3)
- TRPM4 (transient receptor potential cation channel subfamily M member 4)
- SGK3 (serum/glucocorticoid regulated kinase family member 3)
- BEST2 (bestrophin 2)
- CASQ2 (calsequestrin 2)
- TRPV1 (transient receptor potential cation channel subfamily V member 1)
- OSTM1 (osteoclastogenesis associated transmembrane protein 1)
- WNK4 (WNK lysine deficient protein kinase 4)
- STOM (stomatin)
- RIPK1 (receptor interacting serine/threonine kinase 1)
- RPS27A (ribosomal protein S27a)
- SCNN1B (sodium channel epithelial 1 subunit beta)
- CLCNKB (chloride voltage-gated channel Kb)
- ASIC3 (acid sensing ion channel subunit 3)
- ASIC1 (acid sensing ion channel subunit 1)
- SGK2 (serum/glucocorticoid regulated kinase 2)
- TRPM7 (transient receptor potential cation channel subfamily M member 7)
- TTYH2 (tweety family member 2)
- WWP1 (WW domain containing E3 ubiquitin protein ligase 1)
- TRPV3 (transient receptor potential cation channel subfamily V member 3)
- WNK2 (WNK lysine deficient protein kinase 2)
- TRPC4AP (transient receptor potential cation channel subfamily C member 4 associated protein)
- SLC9B1 (solute carrier family 9 member B1)
- ASPH (aspartate beta-hydroxylase)
- TRPC5 (transient receptor potential cation channel subfamily C member 5)
- UNC80 (unc-80 subunit of NALCN channel complex)
- TRPV2 (transient receptor potential cation channel subfamily V member 2)
- ASIC2 (acid sensing ion channel subunit 2)
- ASIC5 (acid sensing ion channel subunit family member 5)
- CLCN7 (Cl-/H+ antiporter 7)
- TRPM3 (transient receptor potential cation channel subfamily M member 3)
- ANO9 (anoctamin 9)
- UNC79 (unc-79 subunit of NALCN channel complex)
